Organism: Rattus norvegicus
Source: Gene Ontology annotations
Aspect: biological process
Evidence codes: IBA biological aspect of ancestor; IDA direct assay; IEA electronic annotation; IMP mutant phenotype; ISO sequence orthology; ISS sequence or structural similarity

Genes annotated directly (16):
- Pglyrp4 (peptidoglycan recognition protein 4): involved in, IBA; IEA; ISO
- Lyg2 (lysozyme G2): involved in, IBA; IEA
- Myd88 (MYD88, innate immune signal transduction adaptor): acts upstream of or within, ISO | involved in, ISS; IBA; IEA; ISO
- Lyz2 (lysozyme 2): involved in, IMP PMID:2840982; IBA; ISO
- Rarres2 (retinoic acid receptor responder 2): involved in, IEA
- Pla2g2a (phospholipase A2 group IIA): involved in, ISS; IEA; ISO
- Camp (cathelicidin antimicrobial peptide): acts upstream of or within, ISO | involved in, IDA PMID:10768969; IMP PMID:17142779; IBA; IEA; 1 more
- Dmbt1 (deleted in malignant brain tumors 1): involved in, ISS; IBA; ISO
- Fgr (FGR proto-oncogene, Src family tyrosine kinase): acts upstream of or within, ISO | involved in, ISS; ISO
- Romo1 (reactive oxygen species modulator 1): involved in, IEA
- Reg3g (regenerating family member 3 gamma): involved in, ISS; IEA; ISO
- Pglyrp2 (peptidoglycan recognition protein 2): involved in, IBA; IEA; ISO
- Ctsg (cathepsin G): acts upstream of or within, ISO | involved in, ISS; ISO
- Defb1 (defensin beta 1): involved in, ISS; IBA; ISO
- Defb24 (defensin beta 24): involved in, IEA
- Tlr2 (toll-like receptor 2): acts upstream of or within, ISO | involved in, ISO

Genes annotated directly: involved in, IBA; ISO (6):
Defa5, Lbp, LOC134485743, Pglyrp1, Pglyrp3, Rnase6

Genes annotated directly: involved in, ISS; ISO (11):
Chga, Ppp1r11, Nlrp6, Il18, Stab2, Hmgb2, Hmgb2l2, Defb4, Reg3b, Mpeg1, Hmgb2l1

Genes annotated directly: involved in, IBA (33):
Rnase13, Rnase4, Defb37, Defb38, Rnase17, Ratnp-3b, Defal1, RGD1306474, Rnase12, Ear1l1, Defa31, Rnase3, Np4, Rnase9, Defa9, Defb10, Rnase1l1, Rnase1l2, Lalba, Gbp6-ps3, Lyg1, LOC100361866, Lyc2, Defa8, Defa6,
Defb11, Defb39, Rnase1, Defa24, Rnase10, Hamp, Ear1, Defb9

Genes annotated directly: acts upstream of or within, ISO (34):
- Abcc1 (ATP binding cassette subfamily C member 1)
- Acp5 (acid phosphatase 5, tartrate resistant)
- C5ar1 (complement C5a receptor 1)
- Card9 (caspase recruitment domain family, member 9)
- Cd36 (CD36 molecule)
- Cd36l1 (CD36 molecule like 1)
- Epha2 (Eph receptor A2)
- Gbp1 (guanylate binding protein 1)
- Hck (HCK proto-oncogene, Src family tyrosine kinase)
- Ifng (interferon gamma)
- Il27ra (interleukin 27 receptor subunit alpha)
- Klrk1 (killer cell lectin like receptor K1)
- LOC134486712 (platelet glycoprotein 4-like)
- Lta (lymphotoxin alpha)
- Mbl1 (mannose binding lectin 1)
- Mbl2 (mannose binding lectin 2)
- Mmp7 (matrix metallopeptidase 7)
- Myo1f (myosin IF)
- Ncf1 (neutrophil cytosolic factor 1)
- Nod1 (nucleotide-binding oligomerization domain containing 1)
- Nod2 (nucleotide-binding oligomerization domain containing 2)
- P2rx7 (purinergic receptor P2X 7)
- Pld1 (phospholipase D1)
- Pycard (PYD and CARD domain containing)
- Ripk2 (receptor-interacting serine-threonine kinase 2)
- Scd (stearoyl-CoA desaturase)
- Seh1l (SEH1-like nucleoporin)
- Tbk1 (TANK-binding kinase 1)
- Tirap (TIR domain containing adaptor protein)
- Tnf (tumor necrosis factor)
- Tnfaip8 (TNF alpha induced protein 8)
- Tnfrsf14 (TNF receptor superfamily member 14)
- Tnfsf8 (TNF superfamily member 8)
- Zg16 (zymogen granule protein 16)

Genes annotated directly: involved in, ISO (18):
- Adam17 (ADAM metallopeptidase domain 17)
- Casp4 (caspase 4)
- Defb14 (defensin beta 14)
- Defb20 (defensin beta 20)
- Defb21 (defensin beta 21)
- Defb44 (defensin beta 44)
- Defb5 (defensin beta 5)
- Fau (FAU ubiquitin like and ribosomal protein S30 fusion)
- Gpr15lg (G protein-coupled receptor 15 ligand)
- Gsdmd (gasdermin D)
- Havcr2 (hepatitis A virus cellular receptor 2)
- Il12a (interleukin 12A)
- Il17a (interleukin 17A)
- Il1b (interleukin 1 beta)
- Il7r (interleukin 7 receptor)
- Lce3e (late cornified envelope 3E)
- Mr1 (major histocompatibility complex, class I-related)
- Sprr2a (small proline rich protein 2A)

Genes annotated directly: involved in, IEA; ISO (4):
Drosha, Il17f, Nlrp3, Ssc5d

Genes annotated directly: acts upstream of or within, ISO | involved in, IBA (4):
Defa3, Gbp4, Gbp2, Gbp7

Shown not to apply (2):
- Mpo (myeloperoxidase): acts upstream of or within, ISO
- Rnase2 (ribonuclease A family member 2): involved in, ISO

GO term: defense response to Gram-positive bacterium
Reactions triggered in response to the presence of a Gram-positive bacterium that act to protect the cell or organism.
Identifier: GO:0050830
Synonyms: defence response to Gram-positive bacteria; defence response to Gram-positive bacterium; defense response to Gram-positive bacteria
Parent terms: is a defense response to bacterium
Child terms with annotated genes: neutrophil-mediated killing of gram-positive bacterium (3)
